Organism: Homo sapiens
Source: Enrichr library Rare Diseases GeneRIF Gene Lists
Set type: genes associated with a disease
Resource: https://www.ncbi.nlm.nih.gov/gene/about-generif

Genes (230):
ABCC4, ABHD16A, ACE, ADAM17, ADIPOQ, ADM, AGER, AGTR1, ALDH9A1, ANGPT1, ANGPT2, APOH, ARHGEF4, BAG6, BLK, BLM, BTNL2, C2, CAMK2D, CASP3, CCL17, CCL2, CCL3L1, CCL5, CCR2,
CCR3, CCR5, CD14, CD209, CD4, CD40, CD40LG, CD84, CHI3L1, CLEC5A, CLU, COL11A2, COL17A1, CRP, CSMD1, CTLA4, CTNND1, CX3CR1, CXCL10, CXCL8, CXCR1, CXCR2, CYP2C9, CYP2E1, E2F1,
EBF2, FAM167A, FANCC, FASLG, FCGR1A, FCGR2A, FCGR2B, FCGR2C, FCGR3A, FCGR3B, FGB, FGF23, FLCN, FLT1, FOXP3, FUT1, GADD45A, GLA, GLIS2, GRIN3A, GZMB, HCGVIII-2, HCP5, HGF, HLA-A,
HLA-B, HLA-C, HLA-DPB1, HLA-DQB2, HLA-DRB1, HLA-E, HLA-G, HMGB1, HMOX1, HNRNPL, HPS1, IFNG, IKZF1, IL10, IL17A, IL18, IL1A, IL1B, IL1RN, IL21, IL27, IL2RA, IL31, IL4, IL6,
INHA, INHBB, IRF5, ITGA4, ITGB1, ITLN1, ITPKC, ITPR3, JAG1, KCNN2, KDR, KLRK1, KMT2A, LEP, LNX1, LTA, MASP1, MBL2, MEFV, MIF, MIR125A, MIR145, MIR186, MIR200C, MIR27B,
MIR371A, MIR93, MMP1, MMP11, MMP12, MMP13, MMP2, MMP26, MMP3, MMP7, MMP9, MPO, MRTFA, MTOR, NAALADL2, NCOA1, NFATC1, NLRC4, NLRP1, NMNAT2, NOD1, NOS2, NOS3, NOTCH4, NPPB,
ORAI1, PAFAH1B1, PDCD1, PECAM1, PELI1, PLCB1, PLCB4, PLVAP, POMC, POSTN, PPP1R14C, PRF1, PRRC2A, PSORS1C1, PTGER2, RELA, RETN, RIT1, S100A1, S100A10, S100A12, S100A8, S100A9, SAA1, SELE,
SERPINA12, SGK1, SHOX, SKIC2, SLC11A1, SLC8A1, SMAD2, SMAD3, SMAD5, SMAD6, SMPD1, SOCS3, SORL1, STX1B, SUMO4, TAP2, TCP1, TFAP2B, TFRC, TGFB1, TGFB2, TGFBR2, THBD, THRIL, TIAM1,
TIMP1, TIMP4, TLR2, TLR4, TLR6, TLR9, TNF, TNFRSF13C, TNFRSF1A, TNFSF13, TNPO3, TPH1, TPH2, TREM1, TSC1, TSC2, TTR, TXK, UGT1A9, UTS2, VEGFA, VEGFD, VKORC1, VWA3B, WAS,
WNT7A, WRN, ZFHX3, ZIC1, ZIC4

Gene list: Kawasaki syndrome
